# lipolysis

Organism: Homo sapiens
Source: Harmonizome dataset GeneRIF Biological Term Annotations
Set type: biological term
Association: gene-biological term associations from literature-supported statements describing functions of genes
Measurement: association by literature curation

The chemical reactions and pathways resulting in the breakdown of lipids, compounds soluble in an organic solvent but not, or sparingly, in an aqueous solvent. (Gene Ontology, GO_0016042)

Genes (71):
- AADAC (arylacetamide deacetylase)
- ABHD5 (abhydrolase domain containing 5, lysophosphatidic acid acyltransferase)
- ADIPOQ (adiponectin, C1Q and collagen domain containing)
- ADIPOR1 (adiponectin receptor 1)
- ADIPOR2 (adiponectin receptor 2)
- ADM (adrenomedullin)
- ADRB2 (adrenoceptor beta 2)
- ADRB3 (adrenoceptor beta 3)
- AGTR1 (angiotensin II receptor type 1)
- AHSG (alpha 2-HS glycoprotein)
- ANGPT4 (angiopoietin 4)
- ANGPTL3 (angiopoietin like 3)
- ANGPTL4 (angiopoietin like 4)
- APOA1 (apolipoprotein A1)
- APOA5 (apolipoprotein A5)
- APOC1 (apolipoprotein C1)
- APOC2 (apolipoprotein C2)
- APOC3 (apolipoprotein C3)
- APOE (apolipoprotein E)
- ATF3 (activating transcription factor 3)
- AZGP1 (alpha-2-glycoprotein 1, zinc-binding)
- C1QTNF3 (C1q and TNF related 3)
- CAPN10 (calpain 10)
- CASR (calcium sensing receptor)
- CAVIN1 (caveolae associated protein 1)
- CES1 (carboxylesterase 1)
- CIDEA (cell death inducing DFFA like effector a)
- CIDEC (cell death inducing DFFA like effector c)
- ELAVL1 (ELAV like RNA binding protein 1)
- FGF21 (fibroblast growth factor 21)
- G0S2 (G0/G1 switch 2)
- GH1 (growth hormone 1)
- GHRL (ghrelin and obestatin prepropeptide)
- GIP (gastric inhibitory polypeptide)
- GNB3 (G protein subunit beta 3)
- HCAR1 (hydroxycarboxylic acid receptor 1)
- HCAR2 (hydroxycarboxylic acid receptor 2)
- HCAR3 (hydroxycarboxylic acid receptor 3)
- HNRNPD (heterogeneous nuclear ribonucleoprotein D)
- IL6 (interleukin 6)
- INS (insulin)
- IRS1 (insulin receptor substrate 1)
- ITGAM (integrin subunit alpha M)
- LIPE (lipase E, hormone sensitive type)
- LIPG (lipase G, endothelial type)
- LMNA (lamin A/C)
- LPL (lipoprotein lipase)
- MAPK9 (mitogen-activated protein kinase 9)
- MC1R (melanocortin 1 receptor)
- MIR145 (microRNA 145)
- MIR378A (microRNA 378a)
- MME (membrane metalloendopeptidase)
- NOS2 (nitric oxide synthase 2)
- NOS3 (nitric oxide synthase 3)
- NPPA (natriuretic peptide A)
- OPA1 (OPA1 mitochondrial dynamin like GTPase)
- PIK3CG (phosphatidylinositol-4,5-bisphosphate 3-kinase catalytic subunit gamma)
- PLAAT3 (phospholipase A and acyltransferase 3)
- PLIN1 (perilipin 1)
- PLIN5 (perilipin 5)
- PLTP (phospholipid transfer protein)
- PNPLA2 (patatin like domain 2, triacylglycerol lipase)
- PNPLA3 (patatin like domain 3, 1-acylglycerol-3-phosphate O-acyltransferase)
- PPARG (peroxisome proliferator activated receptor gamma)
- PRKAA1 (protein kinase AMP-activated catalytic subunit alpha 1)
- PRKAB1 (protein kinase AMP-activated non-catalytic subunit beta 1)
- RAB18 (RAB18, member RAS oncogene family)
- SCARB1 (scavenger receptor class B member 1)
- SERTAD2 (SERTA domain containing 2)
- TJP1 (tight junction protein 1)
- TNF (tumor necrosis factor)
